# spinal muscular atrophy with lower extremity predominant 2A

Organism: Rattus norvegicus
Source: Rat Genome Database disease ontology annotations
Evidence codes: ISO sequence orthology

A spinal muscular atrophy with lower extremity predominance that is characterized by early childhood onset of muscle weakness and atrophy predominantly affecting the proximal and distal muscles of the lower extremity, although some patients may show upper extremity involvement and that has material basis in heterozygous mutation in the BICD2 gene on chromosome 9q22.

Genes annotated directly (2):
- Tia1 (TIA1 cytotoxic granule-associated RNA binding protein): ISO from ClinVar PMID:25741868
- Bicd2 (BICD cargo adaptor 2): ISO from OMIM; ISO from ClinVar PMID:17576681

Identifier: DOID:0070349
Synonyms: GOWER'S MUSCULAR DYSTROPHY; SMALED2A; spinal muscular atrophy, lower extremity-predominant, 2A, AD; spinal muscular atrophy, lower extremity-predominant, 2A, autosomal dominant; spinal muscular atrophy, lower extremity-predominant, 2A, childhood onset, autosomal dominant; spinal muscular atrophy with lower extremity predominance 2A
Parent terms: is a spinal muscular atrophy with lower extremity predominant
